Vertebral Transformation (MP:0003036)
Mus musculus, Enrichr library KOMP2 Mouse Phenotypes 2022

Set type: genes associated with a phenotype
Resource: https://www.mousephenotype.org/

Genes (20):
- Aff3 (AF4/FMR2 family, member 3)
- Cbx5 (chromobox 5)
- Cer1 (cerberus 1, DAN family BMP antagonist)
- Cog6 (component of oligomeric golgi complex 6)
- Cul9 (cullin 9)
- Dph6 (diphthamine biosynthesis 6)
- Hbs1l (Hbs1-like (S. cerevisiae))
- Hcar1 (hydrocarboxylic acid receptor 1)
- Jmjd1c (jumonji domain containing 1C)
- Kdm7a (lysine (K)-specific demethylase 7A)
- L3mbtl2 (L3MBTL2 polycomb repressive complex 1 subunit)
- Marveld3 (MARVEL (membrane-associating) domain containing 3)
- Mau2 (MAU2 sister chromatid cohesion factor)
- Mbd1 (methyl-CpG binding domain protein 1)
- Mex3b (mex3 RNA binding family member B)
- Pitx1 (paired-like homeodomain transcription factor 1)
- Scaf11 (SR-related CTD-associated factor 11)
- Tent4a (terminal nucleotidyltransferase 4A)
- Tm9sf4 (transmembrane 9 superfamily member 4)
- Tmem273 (transmembrane protein 273)
